enterotoxin B, staphylococcal
Homo sapiens, Harmonizome dataset CTD Gene-Chemical Interactions

Link: http://ctdbase.org/detail.go?type=chem&acc=C031818
Set type: chemical
Association: gene-chemical associations by manual literature curation
Measurement: association by literature curation

Genes (22):
ALOX5, ARG1, CCL11, CCL2, CCL3, CCL4, CD69, CSF3, CXCL1, IFNG, IL12A, IL12B, IL1A, IL1B, IL2, IL4, IL6, MIF, PTGS2, RELA, SIRT1, TNF
